Organism: Drosophila melanogaster
Source: Gene Ontology annotations
Aspect: biological process
Evidence codes: IBA biological aspect of ancestor; IDA direct assay; IEA electronic annotation; IMP mutant phenotype; ISS sequence or structural similarity

Genes annotated directly (15):
- C1GalTA (Core 1 Galactosyltransferase A): involved in, IDA PMID:16128800; IDA PMID:35504880
- Eogt (EGF-domain O-GlcNAc transferase): involved in, IMP PMID:23671640
- GlcAT-P (Glucuronyltransferase P): involved in, IDA PMID:26751495; IMP PMID:29499182
- Pgant1 (Polypeptide N-Acetylgalactosaminyltransferase 1): involved in, IDA PMID:11925450; IDA PMID:12829714; IEA
- Pgant2 (Polypeptide N-Acetylgalactosaminyltransferase 2): involved in, IDA PMID:12829714; IDA PMID:18669915; IDA PMID:34523671
- Pgant3 (Polypeptide N-Acetylgalactosaminyltransferase 3): involved in, IDA PMID:12829714; IDA PMID:18835818; IMP PMID:18835818; IEA
- Pgant35A (Polypeptide N-acetylgalactosaminyltransferase 35A): involved in, IDA PMID:11925446; IDA PMID:11925450; IEA
- Pgant4 (Polypeptide N-Acetylgalactosaminyltransferase 4): involved in, IDA PMID:12829714; IMP PMID:24799692
- Pgant5 (Polypeptide N-Acetylgalactosaminyltransferase 5): involved in, IDA PMID:12829714; IDA PMID:18669915; IMP PMID:22157008; IEA
- Pgant6 (Polypeptide N-Acetylgalactosaminyltransferase 6): involved in, IDA PMID:12829714
- Pgant7 (Polypeptide N-Acetylgalactosaminyltransferase 7): involved in, IDA PMID:11925450; IDA PMID:12829714; IEA
- Pgant8 (Polypeptide N-Acetylgalactosaminyltransferase 8): involved in, IDA PMID:12829714
- Pgant9 (Polypeptide N-Acetylgalactosaminyltransferase 9): involved in, IDA PMID:30158631; IEA
- sxc (super sex combs): involved in, IMP PMID:19478141; IDA PMID:22375049; IMP PMID:25468754; IMP PMID:29588363; 1 more
- Xxylt (Xyloside xylosyltransferase): involved in, IBA

Genes annotated directly: involved in, ISS (4):
- CG10000 (uncharacterized protein)
- CG31776 (uncharacterized protein)
- CG7304 (uncharacterized protein)
- CG7579 (uncharacterized protein)

GO term: protein O-linked glycosylation via N-acetylgalactosamine
A glycoprotein biosynthetic process starting with the covalent linkage of an N-acetyl-galactosamine via an alpha-glycosidic bond to the oxygen atom of a serine or threonine side chain in a protein, which can be further elongated with the sequential addition of sugar units resulting in the formation of a protein O-linked glycan.
Identifier: GO:0016266
Synonyms: core O-glycan biosynthetic process; O-glycan processing; protein O-linked glycosylation via N-acetyl-galactosamine
Parent terms: is a protein O-linked glycosylation
